Organism: Homo sapiens
Source: Human Phenotype Ontology gene annotations

Genes with this phenotype in their diseases (1):
- CITED2 (Cbp/p300 interacting transactivator with ED-rich tail 2): Atrial septal defect, sinus venosus type (ORPHA:99105, frequent)

Phenotype: Paradoxical splitting of the second heart sound
Normally, the aortic valve closure (A2) is followed by the pulmonic valve closure (P2) but the A2-P2 interval increases with inspiration and decreases with expiration. With paradoxical splitting, there is a delay in the closure of the aortic valve, so that A2 can follow P2; the individual components can be appreciated at the end of expiration and the interval narrows with inspiration (which is the opposite of the normal pattern).
Identifier: HP:0031663
Synonyms: Paradoxical splitting of S2; Reversed splitting of S2; Reversed splitting of the second heart sound
Parent terms: is a Abnormal second heart sound
